Gene set: Bleeding disorder due to CalDAG-GEFI deficiency ORPHA:420566
Species: Homo sapiens
Database: Enrichr library Orphanet Augmented 2021
Set type: genes associated with a disease
Resource: http://www.orphadata.org/

Genes (101):
- ACAP1 (ArfGAP with coiled-coil, ankyrin repeat and PH domains 1)
- AIF1 (allograft inflammatory factor 1)
- AKNA (AT-hook transcription factor)
- AOAH (acyloxyacyl hydrolase)
- ARHGAP25 (Rho GTPase activating protein 25)
- ARHGAP30 (Rho GTPase activating protein 30)
- ARHGAP4 (Rho GTPase activating protein 4)
- ARHGAP45 (Rho GTPase activating protein 45)
- ARHGAP9 (Rho GTPase activating protein 9)
- ARRDC5 (arrestin domain containing 5)
- BIN2 (bridging integrator 2)
- C11orf21 (chromosome 11 open reading frame 21)
- C16orf54 (chromosome 16 open reading frame 54)
- C1orf162 (chromosome 1 open reading frame 162)
- CCDC88B (coiled-coil and HOOK domain protein 88B)
- CD244 (CD244 molecule)
- CD247 (CD247 molecule)
- CD300A (CD300a molecule)
- CD37 (CD37 molecule)
- CD3E (CD3 epsilon subunit of T-cell receptor complex)
- CD48 (CD48 molecule)
- CD52 (CD52 molecule)
- CD53 (CD53 molecule)
- CD79B (CD79b molecule)
- CEACAM21 (CEA cell adhesion molecule 21)
- CORO1A (coronin 1A)
- CXorf65 (chromosome X open reading frame 65)
- CYTH4 (cytohesin 4)
- DOK2 (docking protein 2)
- DPEP2 (dipeptidase 2)
- FAM78A (family with sequence similarity 78 member A)
- FERMT3 (FERM domain containing kindlin 3)
- FGD3 (FYVE, RhoGEF and PH domain containing 3)
- FGR (FGR proto-oncogene, Src family tyrosine kinase)
- FUT7 (fucosyltransferase 7)
- GIMAP1 (GTPase, IMAP family member 1)
- GMFG (glia maturation factor gamma)
- GNLY (granulysin)
- GRAP (GRB2 related adaptor protein)
- HCLS1 (hematopoietic cell-specific Lyn substrate 1)
- HCST (hematopoietic cell signal transducer)
- HVCN1 (hydrogen voltage gated channel 1)
- IKZF1 (IKAROS family zinc finger 1)
- IL10RA (interleukin 10 receptor subunit alpha)
- IL16 (interleukin 16)
- IRAG2 (inositol 1,4,5-triphosphate receptor associated 2)
- ITGAL (integrin subunit alpha L)
- ITGAM (integrin subunit alpha M)
- JAK3 (Janus kinase 3)
- JAML (junction adhesion molecule like)
- KCNA3 (potassium voltage-gated channel subfamily A member 3)
- LCP2 (lymphocyte cytosolic protein 2)
- LIMD2 (LIM domain containing 2)
- LINGO3 (leucine rich repeat and Ig domain containing 3)
- LST1 (leukocyte specific transcript 1)
- LTB (lymphotoxin beta)
- MAP4K1 (mitogen-activated protein kinase kinase kinase kinase 1)
- MFNG (MFNG O-fucosylpeptide 3-beta-N-acetylglucosaminyltransferase)
- MYO1F (myosin IF)
- MYO1G (myosin IG)
- NCF1 (neutrophil cytosolic factor 1)
- NCF1B (neutrophil cytosolic factor 1B (pseudogene))
- NCF1C (neutrophil cytosolic factor 1C (pseudogene))
- NCF4 (neutrophil cytosolic factor 4)
- NCKAP1L (NCK associated protein 1 like)
- NCR3 (natural cytotoxicity triggering receptor 3)
- NKG7 (natural killer cell granule protein 7)
- NLRC3 (NLR family CARD domain containing 3)
- P2RX1 (purinergic receptor P2X 1)
- P2RY8 (P2Y receptor family member 8)
- PARVG (parvin gamma)
- PIK3R5 (phosphoinositide-3-kinase regulatory subunit 5)
- PLCB2 (phospholipase C beta 2)
- PLEK (pleckstrin)
- PRF1 (perforin 1)
- PRKCB (protein kinase C beta)
- PSTPIP1 (proline-serine-threonine phosphatase interacting protein 1)
- PTPRC (protein tyrosine phosphatase receptor type C)
- PTPRCAP (protein tyrosine phosphatase receptor type C associated protein)
- RASAL3 (RAS protein activator like 3)
- RASGRP2 (RAS guanyl releasing protein 2)
- RASGRP4 (RAS guanyl releasing protein 4)
- RCSD1 (RCSD domain containing 1)
- S1PR4 (sphingosine-1-phosphate receptor 4)
- SASH3 (SAM and SH3 domain containing 3)
- SELL (selectin L)
- SEMA4D (semaphorin 4D)
- SH2D3C (SH2 domain containing 3C)
- SLA (Src like adaptor)
- SNX20 (sorting nexin 20)
- SPI1 (Spi-1 proto-oncogene)
- TAGAP (T cell activation RhoGTPase activating protein)
- TBC1D10C (TBC1 domain family member 10C)
- TBX21 (T-box transcription factor 21)
- TIPE2 (TNF alpha induced protein 8 like 2)
- TMC8 (transmembrane channel like 8)
- TRAF3IP3 (TRAF3 interacting protein 3)
- TSPAN32 (tetraspanin 32)
- TYROBP (transmembrane immune signaling adaptor TYROBP)
- WAS (WASP actin nucleation promoting factor)
- ZAP70 (zeta chain of T cell receptor associated protein kinase 70)
